PMC4636226-pone.0141171.s004.xls-Genes Down mRNA-Unnamed 14
Homo sapiens, Enrichr library Rummagene signatures

Study: PMC4636226
Set type: gene sets mined from supplementary tables of open-access papers
Resource: https://rummagene.com/

Labelled down (303):
ADAM19, ADAP1, ADGRG1, AKIRIN2, ANXA2, ANXA2P2, ANXA5, AOAH, APOL1, APOL2, ARSA, ATF7IP2, ATP13A1, ATP2A2, ATXN1, B3GNT2, BAK1, BCL3, BHLHE40, BTG2, CAPN15, CASP7, CBLL1, CBLL2, CBX4,
CCDC167, CCDC59, CD38, CD68, CD83, CDCA4, CDKN1A, CDKN1C, CDKN2D, CEBPB, CFL2, CHST11, CHST12, CKAP4, CKS2, CLDND1, CLP1, CMC1, COQ10B, CREBRF, CSF1R, CSRNP1, CST3, CST7, CTLA4,
CUX1, CXCR3, DBF4, DCPS, DDIT3, DHFR, DHFR2, DNAJB1, DNAJB11, DNAJB9, DUSP2, DUSP5, EFHD2, EHBP1L1, EIF1AD, FABP5, FABP5P3, FAS, FASTKD5, FBXO33, FBXW7, FCER1A, FCGR3A, FCGR3B, FCN1,
FCN2, FCRL6, FEM1B, FEN1, FKBP11, FOSL2, GADD45B, GDE1, GLCCI1, GLIPR1, GMPPA, GPR174, GPR183, GRPEL1, GSTM1, GSTM5, GZMA, GZMB, GZMH, GZMK, H1-10, H1-2, H2AX, H3-3A, H3-5,
HAUS3, HCK, HELZ2, HEXD, HLA-DRB1, HLA-DRB3, HLA-DRB4, HLA-DRB5, HMGB2, HMOX1, HOPX, HSP90B1, HSP90B2P, HSPA13, HSPA5, ICOS, ID2, IDH2, IER5, IFI30, IGLL1, IGLL5, IRF1, ITGAL, ITGAM,
ITGB1, ITM2C, JAZF1, JCHAIN, JMJD6, JPT1, KANSL2, KBTBD2, KDELR2, KDM2A, KIF22, KLF10, KLF11, KLF3, KLHL28, LAG3, LAMP3, LAP3, LGALS1, LGALS3, LLPH, LMNB1, LRRC59, LYAR, MAD2L1BP,
MAN1A1, MAP3K8, MAPK1IP1L, MCM4, MCM5, MCM6, MCM7, MEF2D, METRNL, MIDN, MNDA, MOAP1, MRPL10, MRPL44, MS4A7, MT1X, MT2A, MTFP1, MTHFD2, MUL1, MXRA7, MYDGF, MYL6B, MYO1F, MZB1,
NAA50, NBEAL2, NFIL3, NFKBIA, NKG7, NQO2, NR4A1, NR4A2, NSD2, OAS3, OASL, ODC1, OSER1, OTUD1, PASK, PATL2, PCNA, PDIA4, PDIA6, PDP1, PDXK, PELI1, PER1, PHAX, PHF19,
PIEZO1, PIK3R1, PIM3, PLCB2, PLEK, PMAIP1, POLR2D, PPIB, PPIF, PPP1R15A, PPP1R16B, PPP2R5C, PRKD2, PRR5L, PRSS23, PTGER4, PTMS, PTP4A1, PTTG1, PTTG2, PTTG3P, PYHIN1, QTMAN, RBBP6, RBM38,
RBM39, RELB, RGS1, RGS2, RHOB, RHOC, RIOK3, RORA, RPUSD2, RRM1, RRM2, RSRC2, S1PR5, SAR1B, SAT1, SBDS, SDE2, SDF2L1, SEC11C, SEC14L1, SELENOI, SELENOS, SERPINA1, SIK1, SLAMF7,
SLC2A14, SLC2A3, SLC35B1, SLC3A2, SMAD3, SMAD7, SMC4, SOCS3, SPI1, SPPL2A, SRRM2, SRSF7, SSR3, STMN1, STT3A, STX11, SUB1, TBX21, TCIRG1, TENT5C, TESC, TGFBR3, TGIF1, THEMIS2, TIFA,
TIMM17A, TIPARP, TNFAIP3, TNFRSF1B, TTC38, TUBA1B, TUBB4B, TWF1, TXNDC11, TXNDC17, TXNDC5, TYMP, TYROBP, UAP1, UBE2J1, UBE2S, VAMP1, WARS1, WHAMM, YPEL5, YWHAE, ZBP1, ZBTB10, ZC3H12A, ZEB2,
ZFP36, ZNF394, ZNF639
